GO term: negative regulation of enteroendocrine cell differentiation
Species: Gallus gallus
Database: Gene Ontology annotations
Description: Any process that stops, prevents or reduces the frequency, rate or extent of enteroendocrine cell differentiation.
Identifier: GO:7770019
Parent terms: is a negative regulation of epithelial cell differentiation
Regulates: negatively regulates enteroendocrine cell differentiation
Aspect: biological process
Evidence codes: IEA electronic annotation

Genes annotated directly (1):
- ZNF800 (zinc finger protein 800): involved in, IEA
